Organism: Homo sapiens
Source: KEA3, STRING library
Content: functional partners from STRING

Associated proteins (831):
SEC23B PAK5 LMF1 MDH1B PRKCE MAPK3 STAT3 LDHB PDK4 OGA MAP3K19 PIK3CA HMBS TSFM RASGRP2 CYCS MGARP TBK1 PKN2 SLC7A9 PGM3 GLS2 KIF11 IP6K3 PDHX
RALGPS1 CRY2 PGAM1 PCK2 SLC25A43 FAM184B GLRX MLST8 IDH2 HTRA3 RPS6 ZMPSTE24 NUCB1 PYGL HSPA4 LDHAL6A LPIN1 ENO1 IBSP WDTC1 BCL2L1 PPM1E PRKAR1B HSPA12A KIF3B
PI4KB RNASEL COQ8A HSDL2 AADAT PC PIK3C2B ESR1 ACADM RASGRF1 TESK1 TBC1D4 SGK2 DHX34 TRIT1 NEK6 FAM43A ENHO MAPK13 FDFT1 SRC ABCF2 ALB MAP2K2 FXN
TSC1 IGFBP3 SGK3 SERPINA4 DNAJC10 DLD PDCD4 PRR5 SLC2A12 CPOX TALDO1 SLC7A6OS FOXO1 NCOR2 CCND1 SAT1 RBKS ADSL GLS IFT88 BCAT1 ATR TSC22D4 SYT12 TRRAP
PANX3 PDP1 PPM1N SLC2A3 PLEK TKTL1 CDC25A SMG1 HPGDS PPM1L GCK HMGCS2 SOS1 PDGFRB HAS1 GPI COX18 SLC2A8 TIMM17A LRRK1 IARS1 TBC1D1 MBTPS2 CDK17 JAK2
PPP6R2 GGCT NAA20 PIK3R3 CDYL2 TP53I3 GNE DYRK1A KCTD9 HADHB GARS1 SART3 NAA38 EHHADH MAP3K1 GPHN PMM1 SLC16A1 SMUG1 EIF4EBP1 ATPAF2 BAD GPD1 RALGPS2 MRPL4
PHGDH TTI1 GLUL FOXO4 HTRA1 AASS RAD51C PIK3R1 PRKAG2 ACLY LPL PSAT1 IDH1 FH COX7A2 ACADL PAK4 GSK3B EIF4B CDC25C PTK6 PPP2R1A SLC2A14 SLC2A6 CDK4
MEF2C SDHB DECR1 ECHDC2 VNN2 SMARCA2 ACSS3 EGFR PRKCQ GTF2B PI3 MRPS31 PIK3C2G ALDOC IDH3B PGM2L1 OGT COX10 PASK ABL1 PLEKHJ1 IREB2 IGF1 SLC25A33 RAB11B
IDH3A RAD51D CPPED1 CRY1 MPC1 PRKCB TPK1 JUN KIF3A KDM6B SCRT2 BTD PDK1 PPTC7 CD36 OSBPL9 RAPGEF1 LDHC MOGS PHKG1 FBP2 CLPB KCNA5 CKM ADCK5
XRCC6 PFKP PIN1 CFH HIPK1 ATF3 RASGEF1B CDK1 ANKRD23 SMC6 MAPK1 ACACA TXNRD1 MRPL55 HTRA4 PDHA1 SLC25A23 SHH RPS23 OXA1L DAPP1 BCKDHB TOP2B EEF2K MDH2
RHEB CALY ACO2 ABCF3 SLC25A22 GYS1 MKNK1 PPM1A PPARG LAPTM5 PLTP SCRT1 DMC1 RAD52 HSPB7 MDM2 CLIC1 UBE2G2 PKD1 PPARA MT-ND1 MAP3K10 WIPI2 ACACB EGFL7
GYS2 PTPN11 RGN PPAT TRIM63 SOD1 PPA2 ABCD1 TMEM161B INS SPATA18 RPS6KB1 TP53RK KCTD20 CFL1 PHLPP2 TP53 NIT2 PRMT3 KCNH1 PIK3CB NIT1 TIGAR CDC16 UGDH
FOXG1 PANX1 MAP2K4 HSPD1 MCCC1 PNPLA6 PRMT6 TOP2A SHC1 INPPL1 CS RPS26 CYP51A1 PPP6R1 SOD2 PDP2 TYSND1 PDK3 AKT1 SLC1A4 MRPL16 LACC1 PP2D1 BICC1 NYNRIN
CKB EIF5A HIPK3 MAP3K2 GUCY1A1 ACCS JAK1 MTOR ALAD ZNF687 ARRB1 INSRR MAPK15 ATP5F1D RAC2 MT-ND2 MAP3K3 AKT1S1 RANGRF ERCC5 STK32C PTPA AUH ZNF717 GUCY1A2
PDSS1 FKBP1A PMM2 ADCY5 PRKCA FBXO5 SAG PRKAA2 BTBD10 PIK3CD TEN1-CDK3 ILKAP HSF2 PCK1 MAPKAPK2 DDX60L TKT CASP9 BCAT2 STK32A PRTFDC1 PKM BRMS1L FYN TRPM5
DEPTOR CPT1C NDUFAF6 PRPS2 PTPMT1 ACADS CALR APEX1 RALA COASY LOC102724560 PRKD1 CAT TREH LCK MKRN2 LGSN RASGRP3 SIRT7 PPM1B LDHA RPS19BP1 TPI1 SREBF1 NADSYN1
MAPK4 NDUFV1 RICTOR HPRT1 DIP2B BNIP3 RASGRP1 VSIG4 CTU1 GPT2 HK1 MOGAT1 XRCC3 TAF4 G6PD GPX1 PGM1 RAF1 MAP3K14 DYRK1B GIN1 SOS2 NPR2 PTPN23 SRP54
KDM6A CHDH CDK18 FHIP2A EPRS1 STK32B ACAD10 CDK14 MAPKAP1 ACAD9 CPXM1 THOC1 VNN3P FABP5 STKLD1 IP6K1 PPP5C RASGRF2 PGK2 MIMS2 MAPK14 CYB5A HSP90AA1 QTGAL CDKN1B
ADCK2 PDPR SLC5A1 SLC26A3 SLC38A9 DYRK4 RAD51 PFKFB4 FABP4 PINK1 PRKCD NPC2 PTEN PFKM RYR1 ACO1 TYMS CKMT1B IYD RHBDD3 IRS1 SLC2A10 PRPSAP2 HIBCH ALDH18A1
PMAIP1 SLC7A1 CLPP TMEM222 BCL2L11 RPL29 PRKG2 ZNF512B TSC2 TRIB3 MAPK11 ACCSL ATP7A VNN1 GRB2 PUDP ECI2 PPM1K ARRDC2 HAO2 HAS3 SOD3 SCAND3 PIK3CG ADCK1
AMIGO2 PRKG1 CPT1B ANXA5 HSFX2 PRPS1 GLUD1 VDAC1 RAD51B PDE3B SESN1 MTHFR GSK3A PGAM2 DYRK3 MAP3K4 CYB5R4 MAPK12 PAK2 DGAT2 RRAS PKN1 ME2 CPT1A DDX54
SH3PXD2A PTPRG ALG5 PPEF1 NOX1 IGF1R UROD MRPL2 PRPS1L1 ENO3 NDUFS1 HRAS PPP6C RHOA ULK1 GPT FOXO6 ATP5F1B PEX13 KLHL15 FBP1 DCAF11 VARS1 PBK PKLR
MAPK8 SAMM50 PCID2 ALDOB RRM2B WIPI1 ACAT2 PDF SLC13A3 EPHB6 DYRK2 MAPK6 PRKAA1 SLC25A10 HSF1 MEPE CDK15 SUCLG1 ESRRA MAP2K5 NTRK2 IKBKE HAO1 AGL PIK3C3
EIF4E RPS6KA3 PYGM PDSS2 PIN4 INSR ABCD2 CDK6 PTPN1 MORC1 RTF2 DOLPP1 RIDA ACAD11 PPM1G ECHDC1 CDK16 RASGRP4 SLC9D1 GAPDH SIRT3 KCNH5 NEK1 GAPDHS PKN3
AKT2 KRAS FOS PFKL TRH USH1C CCBE1 KIF3C TAT FKBP8 TUFM PFKFB1 HK2 NDUFS6 PPP5D1P DLAT PRKAG1 OGDH MRPS12 BIVM-ERCC5 ECHS1 PFKFB2 NUS1 AKT3 IKBKB
NDUFAB1 SCO2 ELOVL6 MEF2D PGK1 RPS6KA1 HIPK2 CLPX HMGCR CDC42 CDYL HMGCS1 PFKFB3 MRPL53 SGK1 PRKAR2A TAF4B ZNF460 PYGB HK3 IRS4 NRAS QDPR TAB1 RPTOR
CDK2 ACP1 EXOSC10 SIRT6 RPS6KA2 PAK1 A1BG-AS1 MRPS18A RIPK4 SLC2A13 COPA NEK4 KRABD2 ARRB2 UCP2 NRGN NDUFA1 ECI1 HPS3 LONRF2 MUC13 GOT2 HAS2 SLC2A4 ATP7B
PHF24 EIF4G1 GART ITPKB MRPL1 BOLA2B ILK PANK4 NR0B2 SLC25A18 PKDREJ TNS1 NCOR1 PPM1F SH3PXD2B IRS2 CDC25B ATM SDHA DUSP3 ERBB2 STK11 STAT5A PANX2 ACSL4
THEM4 HSF4 SLC11A2 ABCA2 GATA4 SLC2A2 NEK3 CKMT1A DGAT1 NDUFS2 HIF1A PRKDC HIPK4 MAP2K1 PON3 FOXD4 SIRT1 KYAT1 MOGAT2 JAG2 TAS1R3 PRKCZ TXK PRKAG3 EIF5A2
HADHA PAIP1 IDH3G GAPVD1 ABCF1 SUCLA2 AGXT G6PC1 GSTZ1 CASP3 PIK3C2A AQP3 PAK3 CKMT2 SDHC COX4I1 ARG2 SNX9 PSMD9 CPT2 GPD1L RPS6KB2 PNMA8B FOXO3 PDPK1
MYC HTRA2 TAS1R1 IL6ST PDHA2 ACSL3 RTL1 EGF REM1 DPM1 MLXIPL SORD PPARGC1A STX1B PIK3R2 SLC25A16 PGPEP1 POLG2 PRDX1 MRPS34 PPM1D SESN2 HSFX1 ME1 HSP90AB1
GFPT1 PNPLA7 ZER1 EPHX2 VEGFA ACSF2 SLC25A25 GALE LIPE PPP6R3 PDHB GMPS L2HGDH MLYCD SLC2A1 CALR3 EIF5AL1 PCYT2 KYAT3 PI4KA RHBDD1 COQ8B ALDOA MAPK7 NCAPG
MAP2K7 GUCY1B1 PRDX2 RHBDD2 SLC11A1 FASN LDHD CDK13 HDDC3 DDX60 AASDH SNX29 TNK2 CRYZL1 RNF126 UPB1 H6PD CDK3 FECH PHLPP1 CTTN PRPSAP1 FES BUB1B-PAK6 PRKN
GLI2 PPP1R15A PRELID3B TAPBP LRRK2 BOLA2

Kinase: PDK2 (pyruvate dehydrogenase kinase 2)
